# Breast_Rahman06_39genes

Organism: Homo sapiens
Source: GeneSigDB
Tissue: Breast
Study organism: Human
Platform: affy_U133A
Source paper: PMID 16651453, Table11

Table 1. Fold changes of specific genes in MDA-MB-231 cells treated with 3 3?-diindolylmethane

Genes (27):
BIK, GADD45A, TNFRSF12A, PLK1, MCM2, NCOR2, FSTL3, CCNA2, QSOX1, CDKN1A, CDKN1C, E2F1, F2RL1, AURKA, UBE2C, CHEK1, PCNA, TFDP1, FOXM1, MCM5, MAP3K14, TACC3, MAP2K2, FASTKD4, TEAD4,
CCND3, HMGB3
